Transcription factor: SP110 (SP110 nuclear body protein)
Species: Homo sapiens
Database: ChEA3 tissue library, cervix
Content: genes co-expressed with the factor in samples of this tissue

Co-expressed genes (300):
RSPH10B, RSPH10B2, BCL10, MARVELD2, CNKSR2, SYT14, RND1, FILIP1, LRRC74B, RSRC1, MSX1, DPP6, RP11-451G4.2, XKR4, RGS9, HEPACAM, ZNF688, ACVR2A, HSH2D, GFAP, NEDD9, NEUROD1, ADH6, PCDH9, FGF8,
PTGIR, SLC2A4, PDE11A, KCNMB1, ATP8A2, CACNA1D, AICDA, AP005901.1, PER2, RP11-93O17.2, CELF4, NAALADL2, ZNF280B, RAB12, DAW1, ANKS4B, ZNF286B, MARVELD3, B3GNT7, RP5-994D16.11, ALG14, RP4-569D19.5, DPPA4, LSP1P3, OR5AC4P,
OR5AK2, RP11-748L13.7, SIGLEC20P, TRAV28, USP9YP14, LIN52, OR10Q2P, OR14K1, TRGVA, IGLC6, OR5AN2P, KLHL33, RHD, ZNF333, SHOX, RP11-154D6.2, KLK7, SRGAP2B, SLC60A2P1, NIFKP4, KLLN, CNR2, RP11-354K4.1, PARD6B, CACNA1E,
PIGX, ANK3, ADAMTS18, RP11-349N19.2, EMX2, ZNF483, GABBR2, HS3ST3B1, TRIM38, PPM1N, HTR1A, RP11-38O23.4, C16orf54, LRRC37A, FKBP9P1, NKX3-1, ZNF414, PPARA, SLC35G5, CTD-3105H18.18, TRPM8, FAM184B, MS4A10, TPH1, TPSB2,
BTBD9, SCUBE1, SERPINA15P, LLNLF-187D8.1, RBFOX3, CRB1, RBMY2BP, BROX, IGLV3-24, RP1-34L19.1, FAM166AP2, SLC25A48, SLC41A2, SAMD3, GBP1P1, HMGN1P14, PDE6B, LYPD4, FAM117A, PPIL6, C9orf78, CABYR, CACNA1A, ENPP1, TRIM72,
GCNT4, CTNNA2, FAM76A, SLC15A1, OR5BB1P, CEP41, MIR9-1HG, SCRG1, ZBTB20, CT55, ERCC4, RP11-10F11.2, IPO8P1, MORN3, STAG2, LANCL3, GPLD1, HIF3A, TBR1, CDH9, MON1B, AC005281.1, TRMT9B, GPR35, MYO3B,
RIPPLY3, SERAC1, RP11-507J18.1, SLC3A1, NOVA1, AC006466.5, OR2AS1P, OR2W5, RP1-81D8.6, RP11-622A1.1, RP11-651K21.1, RP11-719K4.3, RP11-790I12.6, RPL39P, CD3G, ZNF570, NEFLP1, RPL29P32, OR7E25P, AC008686.1, NANOG, BAG4, PPATP2, OR6B1, RP11-98L5.5,
DPF3, EFR3B, OR3A5P, RP11-97N10.1, RP11-503N18.5, AC006022.4, AC007253.1, AC090625.1, AC093787.1, GRPEL2P3, HLFP1, OR11K2P, RBMY2AP, RBMY2CP, RBMY2DP, RBMY2NP, RP11-10F11.3, RP11-273P3.1, RP11-529I21.2, RPL30P16, SERF1AP1, TRMT112P5, GCM1, DOK2, CD33,
EFCAB11, RP11-142C4.5, ODAD1, AC005255.5, OR10D5P, GDF5, ABC7-42418200C9.1, LRRC19, OR2T5, RP4-673D20.5, PAX5, PPIAL4G, AC245015.1, PABPC1L2B, FAM110D, ELAPOR1, RPS3AP46, AC005042.3, SLC26A4, MIXL1, OPRK1, ADCYAP1R1, NOVA2, LRRC4C, SULT1A1,
SPATA4, CCDC170, PSG2, RAB33B, PCYT1B, FAM234B, TEDDM1, AGBL2, RP11-795J1.2, KBTBD7, CFAP20DC, MPZL3, CCNDBP1, AL137164.1, UBTFL11, RP11-810K23.7, ICA1L, KCNMB4, OR5K3, AC002429.5, RP11-19H6.1, U2AF1L4, CTD-2210A23.1, BTBD7P1, SLC4A1,
CDKL1, VRK3, ZNF284, RPS2P45, FBXL17, ZNF66, GPR83, CELF5, ELAVL3, CCNC, IL1RAPL1, TRAJ41, RP11-301A5.2, CPEB1, SLC29A4, LMO3, RP5-928E24.4, CCDC200, FMR1, AMER3, OR10Q1, LINC03042, ZSCAN4, CNDP1, KB-1980E6.2,
KLHDC1, ZNF268, RP11-628J14.1, STK31, ARHGEF26, AC091493.1, MMACHC, BTN3A2, GTF2IP22, COMP, EMCN, GPM6B, FGF18, RP4-736I12.1, FGD5P1, RP11-618I10.4, USP27X, GPALPP1, ZSWIM1, FAM124A, USF1, NEUROD6, FGF7P2, RHOXF2B, DCLRE1C
